Organism: Mus musculus
Source: miEAA, miRWalk GO mature

microRNAs (3):
mmu-miR-301b-3p, mmu-miR-17-5p, mmu-miR-335-5p

microRNA set: GO0045842 positive regulation of mitotic metaphase anaphase transition
